Disease: malignant mesothelioma
Species: Saccharomyces cerevisiae S288C
Database: Alliance of Genome Resources disease annotations
Description: A cell type cancer that has material basis in mesothelial tissue that develops from the thin layer of tissue that covers many of the internal organs. Exposure to airborne asbestos particles increases one's risk of developing malignant mesothelioma.
Identifier: DOID:1790
Synonyms: advanced malignant mesothelioma; asbestos-related malignant mesothelioma; diffuse malignant mesothelioma; malignant tumor of mesothelium; MESOM; somatic mesothelioma
Parent terms: is a squamous cell carcinoma; is a Mesothelioma; is a Lung Neoplasms
Child terms with annotated genes: malignant pleural mesothelioma (4)
Evidence codes: IEA electronic annotation

Associated genes (3):
- NMA111 (Nma111p): marker via orthology, IEA based on HTRA1 (Hsa)
- AAH1 (adenine deaminase): marker via orthology, IEA based on ADA (Hsa)
- SET2 (histone methyltransferase SET2): implicated via orthology, IEA based on SETD2 (Hsa)

Further genes annotated to more specific terms (3):
CYC8, MLH1, MUP1
